Organism: Homo sapiens
Source: miEAA, miRWalk GO mature

microRNAs (60):
- hsa-miR-608
- hsa-miR-744-5p
- hsa-miR-124-3p
- hsa-miR-192-5p
- hsa-miR-142-3p
- hsa-miR-505-5p
- hsa-miR-296-3p
- hsa-miR-424-5p
- hsa-miR-92a-3p
- hsa-miR-31-3p
- hsa-miR-132-3p
- hsa-miR-205-5p
- hsa-miR-216a-5p
- hsa-miR-373-3p
- hsa-miR-330-3p
- hsa-miR-320c
- hsa-miR-615-3p
- hsa-miR-133a-3p
- hsa-miR-122-5p
- hsa-miR-93-3p
- hsa-miR-125b-5p
- hsa-let-7b-5p
- hsa-miR-29b-3p
- hsa-miR-27a-3p
- hsa-miR-221-3p
- hsa-mir-31
- hsa-miR-361-3p
- hsa-miR-148a-3p
- hsa-let-7e-5p
- hsa-miR-7-5p
- hsa-miR-342-3p
- hsa-miR-25-3p
- hsa-miR-155-5p
- hsa-miR-375-3p
- hsa-miR-195-5p
- hsa-miR-454-3p
- hsa-miR-137-3p
- hsa-miR-31-5p
- hsa-miR-215-5p
- hsa-miR-224-5p
- hsa-miR-26b-5p
- hsa-miR-29a-3p
- hsa-miR-204-5p
- hsa-miR-200c-3p
- hsa-miR-193b-3p
- hsa-miR-21-5p
- hsa-miR-331-3p
- hsa-miR-29c-3p
- hsa-miR-484
- hsa-miR-96-5p
- hsa-miR-501-5p
- hsa-miR-106b-5p
- hsa-miR-1-3p
- hsa-miR-146b-5p
- hsa-let-7a-5p
- hsa-miR-30c-5p
- hsa-miR-26a-5p
- hsa-miR-24-3p
- hsa-miR-16-5p
- hsa-miR-185-5p

microRNA set: GO0071777 positive regulation of cell cycle cytokinesis
